# Narrow nail

Organism: Homo sapiens
Source: Human Phenotype Ontology gene annotations

Decreased width of nail.

Genes with this phenotype in their diseases (2):
- WNT10A (Wnt family member 10A): Schopf-Schulz-Passarge syndrome (OMIM:224750)
- AHDC1 (AT-hook DNA binding motif containing 1): AHDC1-related intellectual disability - obstructive sleep apnea - mild dysmorphism syndrome (OMIM:615829, 1/1)

Identifier: HP:0011313
Parent terms: is a Nail dysplasia
